Set: TG(24:0/22:4(7Z,10Z,13Z,16Z)/22:4(7Z,10Z,13Z,16Z))
Species: Homo sapiens
Database: Harmonizome dataset HMDB Metabolites of Enzymes
Link: http://www.hmdb.ca/metabolites/HMDB47524
Set type: metabolite
Association: protein-metabolite associations by manual literature curation
Measurement: association by literature curation

Genes (34):
LIPG, PNPLA3, LIPE, MOGAT3, P4HB, APOE, LIPC, DGAT1, DGAT2, CEL, MOGAT1, APOA4, LPL, APOA5, LIPF, CES1, PNLIPRP2, PLB1, CETP, CPT2, CPT1B, SLC27A1, MOGAT2, LIPA, PNLIPRP1,
APOC3, APOA1, MGLL, CD36, APOB, MTTP, PNPLA4, CPT1A, PNLIP
